pyruvate carboxylase deficiency disease
Rattus norvegicus, Rat Genome Database disease ontology annotations

A carbohydrate metabolic disorder that is characterized by deficiency of pyruvate carboxylase causing decreased utilization of carbohydrates and toxic accumulation of lactic acid, possibly has symptom periodic lactate elevations, gastrointestinal upset, neonatal onset of metabolic acidosis, failure to thrive, developmental delay, seizures, death, and has material basis in autosomal recessive inheritance of mutation in the PC gene, which encodes pyruvate carboxylase, a critical protein in the citric acid cycle and in gluconeogenesis.

Identifier: DOID:3651
Synonyms: ataxia with lactic acidosis 2; ataxia with lactic acidosis II; deficiency of pyruvic carboxylase; PC deficiency; PC-RELATED CONDITION; pyruvate carboxylase deficiency
Parent terms: is a carbohydrate metabolic disorder; is a mitochondrial metabolism disease; is a Pyruvate Metabolism, Inborn Errors; is a Metabolic Brain Diseases, Inborn
Child terms with annotated genes: Leigh Necrotizing Encephalopathy due to Pyruvate Carboxylase Deficiency (1)
Evidence codes: ISO sequence orthology

Genes annotated directly (2):
- Pc (pyruvate carboxylase): ISO from CTD; ISO from OMIM; ISO from ClinVar PMID:12112657; 1 more
- Bap1 (BRCA1 associated deubiquitinase 1): ISO from ClinVar PMID:21874000
